Specific language impairment
Homo sapiens, Enrichr library DisGeNET

Set type: genes associated with a disease
Resource: https://www.disgenet.org

Genes (24):
- EBPL (EBP like)
- CASK (calcium/calmodulin dependent serine protein kinase)
- KRIT1 (KRIT1 ankyrin repeat containing)
- CCDC136 (coiled-coil domain containing 136)
- CAMKMT (calmodulin-lysine N-methyltransferase)
- SYN1 (synapsin I)
- ELK3 (ETS transcription factor ELK3)
- NRXN1 (neurexin 1)
- LINC00588 (long independently transcribed non-coding RNA 588)
- SLI1 (Specific language impairment QTL, 1)
- ATP2C2 (ATPase secretory pathway Ca2+ transporting 2)
- HLCS (holocarboxylase synthetase)
- FOXP2 (forkhead box P2)
- NAGPA (N-acetylglucosamine-1-phosphodiester alpha-N-acetylglucosaminidase)
- CMIP (c-Maf inducing protein)
- ZNF277 (zinc finger protein 277)
- CALM2 (calmodulin 2)
- NFXL1 (nuclear transcription factor, X-box binding like 1)
- FOXP1 (forkhead box P1)
- CALM1 (calmodulin 1)
- CNTNAP2 (contactin associated protein 2)
- CALM3 (calmodulin 3)
- RBFOX2 (RNA binding fox-1 homolog 2)
- SHC2 (SHC adaptor protein 2)
